Organism: Xenopus tropicalis
Source: Alliance of Genome Resources disease annotations
Evidence codes: IEA electronic annotation

Associated genes (3):
- ankk1 (ankyrin repeat and kinase domain containing 1): implicated via orthology, IEA based on ANKK1 (Hsa)
- drd2 (dopamine receptor D2): implicated via orthology, IEA based on DRD2 (Hsa)
- foxo4 (forkhead box O4): marker via orthology, IEA based on Foxo4 (Rno)

Further genes annotated to more specific terms (54):
ehmt2, slc13a2, mecp2, nr3c2, LOC100491968, slc6a4, tmcc3, mtr, mat2a, arhgef10, gabrb3, igf1r, psmb1, slc25a12, oprk1, hdac2, dio3, psmc6, oprl1, prl.2, LOC101734099, setd7, LOC108646250, rhoa.2, rasgrf1,
c3, gabrg2, LOC100497762, hdac4, grin2b, dnmt1, prl, pomc, per2, rps6ka1, LOC100492134, rhoc, igf1, ank3, pdyn, tmcc2, crhr1.2, pten, htr2a, LOC100492966, pnoc, LOC100497196, c5, LOC100497914, tmcc1,
ube3a, avp, hsd11b2, slc13a5

Disease: alcohol-induced mental disorder
Disorders stemming from the misuse and abuse of alcohol.
Identifier: DOID:251
Synonyms: alcohol-induced disorder; alcohol-induced disorders
Parent terms: is a substance-induced psychosis; is a Alcohol-Induced Disorders, Nervous System
Child terms with annotated genes: fetal alcohol spectrum disorder (54); alcoholic psychosis (1)
